# Soft skin

Organism: Homo sapiens
Source: Human Phenotype Ontology gene annotations

Subjective impression of increased softness upon palpation of the skin.

Genes with this phenotype in their diseases (40):
- ABL1 (ABL proto-oncogene 1, non-receptor tyrosine kinase): congenital heart defects and skeletal malformations syndrome (OMIM:617602, 2/6)
- AHDC1 (AT-hook DNA binding motif containing 1): AHDC1-related intellectual disability - obstructive sleep apnea - mild dysmorphism syndrome (OMIM:615829, 3/7)
- ATP6V1B2 (ATPase H+ transporting V1 subunit B2): Zimmermann-Laband syndrome (ORPHA:3473, occasional)
- ATP7A (ATPase copper transporting alpha): occipital horn syndrome (OMIM:304150)
- B3GALT6 (beta-1,3-galactosyltransferase 6): Ehlers-Danlos syndrome, spondylodysplastic type, 2 (OMIM:615349, 9/10)
- C1R (complement C1r): Ehlers-Danlos syndrome, periodontal type 1 (OMIM:130080)
- COL12A1 (collagen type XII alpha 1 chain): Myopathic Ehlers-Danlos syndrome (ORPHA:536516, occasional)
- COL1A1 (collagen type I alpha 1 chain): Arthrochalasia Ehlers-Danlos syndrome (ORPHA:1899, frequent)
- COL1A2 (collagen type I alpha 2 chain): Ehlers-Danlos syndrome, cardiac valvular type (OMIM:225320); Ehlers-Danlos syndrome, arthrochalasia type, 2 (OMIM:617821); Arthrochalasia Ehlers-Danlos syndrome (ORPHA:1899, frequent)
- COL5A1 (collagen type V alpha 1 chain): Ehlers-Danlos syndrome, classic type, 1 (OMIM:130000); Multifocal Fibromuscular Dysplasia (OMIM:619329, 2/6)
- COL5A2 (collagen type V alpha 2 chain): Ehlers-Danlos syndrome, classic type, 2 (OMIM:130010, 4/4)
- EDA (ectodysplasin A): X-linked hypohidrotic ectodermal dysplasia (OMIM:305100)
- EFEMP2 (EGF-like fibulin extracellular matrix protein 2): cutis laxa, autosomal recessive, type 1B (OMIM:614437, 2/4)
- ELN (elastin): Williams-Beuren syndrome (OMIM:194050, frequent)
- EMILIN1 (elastin microfibril interfacer 1): arterial tortuosity-bone fragility syndrome (OMIM:620908, 3/5)
- FKBP14 (FKBP prolyl isomerase 14): Ehlers-Danlos syndrome, kyphoscoliotic type, 2 (OMIM:614557, 6/6)
- GTPBP2 (GTP binding protein 2): Jaberi-Elahi syndrome (OMIM:617988, 2/3)
- KCNH1 (potassium voltage-gated channel subfamily H member 1): Zimmermann-Laband syndrome (ORPHA:3473, occasional)
- KCNN3 (potassium calcium-activated channel subfamily N member 3): Zimmermann-Laband syndrome (ORPHA:3473, occasional)
- KDM6B (lysine demethylase 6B): neurodevelopmental disorder with coarse facies and mild distal skeletal abnormalities (OMIM:618505, 1/1)
- KIF22 (kinesin family member 22): spondyloepimetaphyseal dysplasia with multiple dislocations (OMIM:603546)
- MAN2B1 (mannosidase alpha class 2B member 1): Alpha-mannosidosis, infantile form (ORPHA:309282, occasional)
- MAP3K7 (mitogen-activated protein kinase kinase kinase 7): cardiospondylocarpofacial syndrome (OMIM:157800, 1/1)
- MLXIPL (MLX interacting protein like): Williams-Beuren syndrome (OMIM:194050, frequent)
- MTAP (methylthioadenosine phosphorylase): diaphyseal medullary stenosis-bone malignancy syndrome (OMIM:112250, occasional)
- PAX2 (paired box 2): renal coloboma syndrome (OMIM:120330)
- PIGQ (phosphatidylinositol glycan anchor biosynthesis class Q): developmental and epileptic encephalopathy, 77 (OMIM:618548, 1/1)
- PLOD1 (procollagen-lysine,2-oxoglutarate 5-dioxygenase 1): Ehlers-Danlos syndrome, kyphoscoliotic type 1 (OMIM:225400, 16/16)
- PPP2R5C (protein phosphatase 2 regulatory subunit B'gamma): Houge-Janssens syndrome 4 (OMIM:621185, 1/23)
- PRDM5 (PR/SET domain 5): Brittle cornea syndrome (ORPHA:90354, frequent)
- PRMT7 (protein arginine methyltransferase 7): short stature-brachydactyly-obesity-global developmental delay syndrome (OMIM:617157, 1/6)
- RIN2 (Ras and Rab interactor 2): RIN2 syndrome (OMIM:613075, 3/3)
- SLC2A10 (solute carrier family 2 member 10): arterial tortuosity syndrome (OMIM:208050, 7/15)
- SMAD3 (SMAD family member 3): aneurysm-osteoarthritis syndrome (OMIM:613795, 60/111)
- SPARC (secreted protein acidic and cysteine rich): osteogenesis imperfecta type 17 (OMIM:616507, 1/2)
- TGFB2 (transforming growth factor beta 2): Loeys-Dietz syndrome 4 (OMIM:614816, 3/13)
- TGFBR1 (transforming growth factor beta receptor 1): Loeys-Dietz syndrome 1 (OMIM:609192, 12/35)
- TGFBR2 (transforming growth factor beta receptor 2): Loeys-Dietz syndrome 2 (OMIM:610168, 6/11)
- TNXB (tenascin XB): Classical-like Ehlers-Danlos syndrome type 1 (ORPHA:230839, very frequent); Ehlers-Danlos syndrome due to tenascin-X deficiency (OMIM:606408, 7/8)
- ZNF469 (zinc finger protein 469): Brittle cornea syndrome (ORPHA:90354, frequent)

Genes in whose patients this phenotype was looked for and not seen (1):
- SMAD2 (SMAD family member 2): Loeys-Dietz syndrome 6 (OMIM:619656, 0/4)

Further genes annotated to more specific terms (11):
SON, AEBP1, MGP, ADAMTSL2, ADAMTS2, INPPL1, RNU5B-1, MED16, XYLT1, MICU1, IARS1

Identifier: HP:0000977
Parent terms: is a Abnormal elasticity of skin
Child terms with annotated genes: Soft, doughy skin (17)
